ester
Homo sapiens, Harmonizome dataset GeneRIF Biological Term Annotations

Set type: biological term
Association: gene-biological term associations from literature-supported statements describing functions of genes
Measurement: association by literature curation

Genes (90):
ADAM10 NHERF1 PLD1 MAPK1 KAT5 LPL ANGPTL3 MMP1 ARFIP1 HIF1A ABCA1 PNPLA4 RPS6KA1 USF1 BCHE NFKB2 PON1 PRKD2 ADAM17 STAT3 LYPLA2 MAPT TSC1 CEL PADI2
LIPA LIPG RASGRP4 LIPC NCEH1 APOA4 SCARB1 CTSB PRKD1 SOAT1 SRXN1 CES3 MMP9 PAPPA PLTP CD82 TJP1 PRKCA HDLC3 SERPINF1 CETP PNLIPRP2 PRKCZ MAPK7 QPCT
PLAU LDLR RUVBL1 RHOA PAK1 WT1 NR5A2 SLC22A5 HBA1 MAPK3 CRH PRKCG JUN VDR LCAT CHN2 APOA1 MPO SIGLEC8 CES1 APOE TSC2 DGKG CRP TGFB1
USF2 CAV1 BPHL SLC15A1 APOC1 ACAT1 FABP4 A2M VEGFA ACE SYK TLR4 JAK1 OCLN LRP1
